Organism: Homo sapiens
Source: ChEA3 tissue library, urinary
Content: genes co-expressed with the factor in samples of this tissue

Co-expressed genes (300):
TP53BP2, BTN2A2, SLC43A3, NFKBIZ, LRP12, TNIK, KIAA0408, ARL4C, RP3-403A15.5, NPC1, ICAM1, MAMLD1, MAP7D3, ASIC1, PNMA2, ZFHX4, ELMOD1, SLC15A4, STX2, EPB41L2, DEGS1, FOXG1, PAX6, GJC1, DENND5A,
TLCD5, TBP, PLCB4, SLITRK5, UGCG, LIF, MTCL3, PPP4R1L, SLC35G2, MBTPS2, IKBIP, YBX3, SHOX2, PLAUR, GXYLT2, CEP170, SDE2, PPRC1, ZNF280B, AKT3, SOAT1, NRIP3, HS3ST3A1, KCNMA1, JMJD6,
AGPAT4, LL0XNC01-116E7.1, SEC24A, PLAGL1, MDGA2, IFRD1, ABL2, ASAP1, MAP1B, SGTB, GEM, CNOT4, PILRA, PIP4K2A, AP000936.1, NETO2, WWTR1, HYCC1, TNFRSF10B, USP36, CSGALNACT2, TMEM178B, NOCT, MSH5, ZSWIM6,
NRG1, TNFSF9, LL0XNC01-116E7.5, SAMD4A, TTLL7, CA5BP1, FICD, IGDCC4, ZNF281, MYBL1, FAM216A, SERTAD2, SATB2, CFL2, RP11-872D17.8, GLIS3, EREG, KATNAL1, ERFE, HOMER2, RIPK2, CXCL2, CHRDL1, MCOLN2, SIRPA,
TGFB2, TEX19, CORO1C, MAPK12, LINC02693, NXPE3, HSPA5, PITPNB, SCML1, PLD6, RPL7P50, POLR3A, SLC9A5, CAMK4, TBXAS1, LRRN4, FOXE1, SESN2, SLN, GOLGA8K, BCHE, LOXL2, CRLF2, BBC3, IL6,
NPPC, SYTL3, MDC1, SSC5D, PTP4A1, SLC41A2, RP11-383J24.2, ZCCHC8, RBBP5, RBM33, EBF3, SNX9, PM20D2, CNTNAP1, AC108463.2, S1PR2, HKDC1, PVR, NEMP1, SMOX, TBX15, DNAJC18, BCL2A1, PRSS53, MAP3K15,
SLC25A37, RPF2, TRIM9, POU4F1, IL10, MARCHF3, OGFRL1, P3H1, PABPC1P3, ZBTB18, SLC37A3, IFFO1, NKX2-4, RPS6KB1, CD40, ST7L, NEK6, PDGFRL, PHB1P9, TTYH2, ZNF764, FOXO3, PIP5K1A, DLX2, ITGB3,
SIMC1, ETS1, CELF2, A3GALT2, PIK3CD, FGF2, EME1, UTP6, NUMBL, SLC35F2, LETM2, NCR3LG1, QPCTL, SGO2, CWC25, ZEB1, SEMA4F, CPNE8, PRR3, GLIPR1, RP2, NGF, STC1, HSD17B7P2, TMEM41B,
LSMEM1, MAPK1IP1L, TNIP3, ADAMTS3, ENAH, MXRA7, GPR45, SPEN, ERI1, SMNDC1, YARS1, AC090945.1, FIGN, B3GNT4, DYRK3, CFAP418, OTUD4, TCAM1P, ISM1, BAG2, SNAPC1, POLR3D, NFKB1, SFR1, IFT56,
PAXIP1, VSIG1, FBXO30, KCNH1, MICB, DNAJC2, PITX2, CASP2, LIX1L, TNFAIP6, ADAT2, BCOR, OR1F1, ICAM5, TLCD3A, NAT16, SLC6A15, USP13, KRTAP5-1, MICAL3, RRP15, ADAMTS4, CDK6, RPA4, AC009238.8,
BRCC3P1, TCOF1, QSOX2, CHSY1, RAB9B, WHAMM, SPAG9, NECTIN3, C10orf88, CGAS, PALM2AKAP2, CREB3L1, NR3C1, DDX18, SLC39A14, ZNF280C, DDX21, EPHB1, RAB27A, ACTMAP, RP11-153F5.3, FAXC, NKX3-1, ZKSCAN8P1, PHLPP2,
STXBP1, RP11-100G15.7, SRGAP1, SPATS2, GS1-124K5.12, FKBP14, CENPL, EPHA6, RAB33B, TMOD1, PLEKHG4, NUP42, CH17-60O17.11, IGHVII-44-2D, RP11-23E10.4, FHOD1, MTND5P11, AC004383.3, KCNQ5, ANKRD40, PBX3, POLG2, FSD1L, IL23A, AEN

Transcription factor: CREB5 (cAMP responsive element binding protein 5)
